Organism: Homo sapiens
Source: Probes & Drugs

Targets (10):
- CYP2C9 (cytochrome P450 family 2 subfamily C member 9): biochemical pActivity 5.65
- RORC (RAR related orphan receptor C): biochemical pActivity 4.6
- FTL (ferritin light chain): biochemical pActivity 4.85
- MAPT (microtubule associated protein tau): biochemical pActivity 4.75
- CYP2C19 (cytochrome P450 family 2 subfamily C member 19): biochemical pActivity 6.2
- CYP1A2 (cytochrome P450 family 1 subfamily A member 2): biochemical pActivity 5.0
- MAPK1 (mitogen-activated protein kinase 1): biochemical pActivity 4.6
- CYP2D6 (cytochrome P450 family 2 subfamily D member 6 (gene/pseudogene)): biochemical pActivity 4.7
- HTT (huntingtin): biochemical pActivity 4.45
- ALDH1A1 (aldehyde dehydrogenase 1 family member A1): biochemical pActivity 4.6

Compound: PD229082
